protein localization to cell junction
Rattus norvegicus, Gene Ontology annotations

A process in which a protein is transported to, or maintained in, a location within a cell junction.

Identifier: GO:1902414
Synonyms: protein localisation in cell junction; protein localisation to cell junction; protein localization in cell junction
Parent terms: is a intracellular protein localization
Child terms with annotated genes: protein localization to synapse (85); protein localization to cell-cell junction (25)
Aspect: biological process
Evidence codes: IBA biological aspect of ancestor; IEA electronic annotation; ISO sequence orthology

Genes annotated directly (4):
- Heg1 (heart development protein with EGF-like domains 1): involved in, IEA; ISO
- Jam3 (junctional adhesion molecule 3): involved in, ISO
- Kif3a (kinesin family member 3a): involved in, ISO
- Nectin1 (nectin cell adhesion molecule 1): acts upstream of or within, ISO | involved in, IBA

Genes annotated directly: acts upstream of or within, ISO (6):
Marveld3, Lamtor3, Afdn, Fermt2, Lamtor2, Nectin3

Further genes annotated to more specific terms (109):
Hspb1, Mapk8, Gnai1, Grin2a, Zdhhc2, Vamp4, Kif5b, Exoc4, Grin1, Lrrc1, Stau2, Cacng3, Actn4, Snap23, Grip1, Gphn, Colq, C1ql2, Homer1, Mapk8ip3, Pak2, Cdk5, Zdhhc15, Git1, F11r,
Rab27b, Mpp7, Rab11a, Cacng7, Rapsn, Jak1, Reln, Nrxn2, Abcb1a, Neto2, Actb, Sacm1l, Tjp1, Sv2a, Mapk9, Lgi1, Dlg5, Klc1, Gpsm2, Mecp2, Mylk, Actg1l1, Ank3, Dlg1, Grin2c,
Snap47, Grip2, Shank1, Actg1, Dlg2, Kif5a, Stx4, C1ql3, Slitrk3, Vamp2, Mpp4, Olfm2, Ildr1, Nrxn1, Nsg1, Erbin, Bsn, Lsr, Adam22, Nlgn1, Kif5c, Mapk10, Nptx1, Nptxr, Hepacam,
Dag1, Hspg2, Lhfpl4, Vps35, Clstn1, Dlg4, Lrrtm1, Baiap2, Dlg3, Stx3, Dlgap1, Asic2, Nrxn3, Cgnl1, Nlgn2, Vwc2, Arhgef18, Cdh5, Nptx2, Cacng2, Pclo, Sptbn4, Neto1, Cttn, Map1a,
Erbb4, Rab8a, Lrrc7, Erbb2, Zdhhc12, Flna, Cnih3, Scrib, Dsp
